Set: joining
Species: Homo sapiens
Database: Harmonizome dataset GeneRIF Biological Term Annotations
Set type: biological term
Association: gene-biological term associations from literature-supported statements describing functions of genes
Measurement: association by literature curation

Genes (52):
- ABL1 (ABL proto-oncogene 1, non-receptor tyrosine kinase)
- AICDA (activation induced cytidine deaminase)
- APEX1 (apurinic/apyrimidinic endodeoxyribonuclease 1)
- APLF (aprataxin and PNKP like factor)
- APP (amyloid beta precursor protein)
- ATM (ATM serine/threonine kinase)
- BCL2 (BCL2 apoptosis regulator)
- BCLAF1 (BCL2 associated transcription factor 1)
- BCORL1 (BCL6 corepressor like 1)
- BLM (BLM RecQ like helicase)
- BRCA1 (BRCA1 DNA repair associated)
- DCLRE1C (DNA cross-link repair 1C)
- EIF6 (eukaryotic translation initiation factor 6)
- ELF4 (E74 like ETS transcription factor 4)
- ERG (ETS transcription factor ERG)
- F8 (coagulation factor VIII)
- IDS (iduronate 2-sulfatase)
- ILF2 (interleukin enhancer binding factor 2)
- ILF3 (interleukin enhancer binding factor 3)
- JAZF1 (JAZF zinc finger 1)
- LDLR (low density lipoprotein receptor)
- LGALS1 (galectin 1)
- LIG1 (DNA ligase 1)
- LIG3 (DNA ligase 3)
- LIG4 (DNA ligase 4)
- MRE11 (MRE11 double strand break repair nuclease)
- NBN (nibrin)
- NHEJ1 (non-homologous end joining factor 1)
- NIPBL (NIPBL cohesin loading factor)
- PARP1 (poly(ADP-ribose) polymerase 1)
- PLP1 (proteolipid protein 1)
- PNKP (polynucleotide kinase 3'-phosphatase)
- POLL (DNA polymerase lambda)
- POLM (DNA polymerase mu)
- PPP6C (protein phosphatase 6 catalytic subunit)
- PRKDC (protein kinase, DNA-activated, catalytic subunit)
- RACK1 (receptor for activated C kinase 1)
- RAD50 (RAD50 double strand break repair protein)
- RAG1 (recombination activating 1)
- RAP1A (RAP1A, member of RAS oncogene family)
- SBDS (SBDS ribosome maturation factor)
- SETMAR (SET and mariner transposase domain methyltransferase)
- SMARCA5 (SNF2 related chromatin remodeling ATPase 5)
- SUZ12 (SUZ12 polycomb repressive complex 2 subunit)
- TDP1 (tyrosyl-DNA phosphodiesterase 1)
- TOP2A (DNA topoisomerase II alpha)
- UVRAG (UV radiation resistance associated)
- WRN (WRN RecQ like helicase)
- XRCC1 (X-ray repair cross complementing 1)
- XRCC4 (X-ray repair cross complementing 4)
- XRCC5 (X-ray repair cross complementing 5)
- XRCC6 (X-ray repair cross complementing 6)
